# chromatin

Organism: Nakaseomyces glabratus CBS 138
Source: Gene Ontology annotations
Aspect: cellular component
Evidence codes: IDA direct assay; IEA electronic annotation

The ordered and organized complex of DNA, protein, and sometimes RNA, that forms the chromosome.

Genes annotated directly (1):
- SET4 (Set4p): located in, IDA PMID:36108742

Genes annotated directly: located in, IEA (88):
- CAGL0I09504g
- CAGL0G06666g
- CAGL0K05071g
- CAGL0L09471g
- CAGL0A04807g
- CAGL0D02596g
- CAGL0A02695g
- CAGL0F00495g
- CAGL0F06479g
- CAGL0D01012g
- YPK2 (putative protein kinase YPK2)
- CAGL0H03751g
- LIG4
- CAGL0H02849g
- CAGL0H04411g
- RPD3 (histone deacetylase RPD3)
- CAGL0L11198g
- HST1 (HST1)
- CAGL0M00990g
- SWI6 (transcriptional regulator SWI6)
- CAGL0D04268g
- CAGL0M04081g
- CAGL0M11286g
- TUP11
- GLC7 (type 1 serine/threonine-protein phosphatase catalytic subunit GLC7)
- CAGL0D02002g
- CAGL0J02420g
- CAGL0J02200g
- CAGL0J08008g
- CAGL0K11374g
- CAGL0K02343g
- CAGL0E02585g
- CAGL0L09042g
- AP1
- CAGL0I04884g
- CAGL0H10318g
- HOG1 (mitogen-activated protein kinase HOG1)
- CAGL0L02849g
- CAGL0J08250g
- CAGL0D04862g
- CAGL0L03586g
- CAGL0K01331g
- CAGL0J01089g
- CAGL0H07205g
- CAGL0D04620g
- CAGL0M11550g
- SPT8 (SAGA complex subunit SPT8)
- CAGL0L11660g
- RPB1
- SKN7 (kinase-regulated stress-responsive transcription factor SKN7)
- CAGL0H10230g
- SPT7 (SAGA histone acetyltransferase complex subunit SPT7)
- CKA2 (casein kinase 2 catalytic subunit CKA2)
- TOP2 (DNA topoisomerase 2)
- CAGL0M05423g
- CAGL0D01716g
- HDA1 (histone deacetylase HDA1)
- CAGL0L03025g
- CAGL0K02431g
- INO80 (chromatin-remodeling ATPase INO80)
- CDC48 (AAA family ATPase CDC48)
- CAGL0J06424g
- SGF73 (deubiquitination module subunit SGF73)
- CAGL0D05258g
- CAGL0J04444g
- CAGL0K00605g
- CAGL0I08349g
- CAGL0K09526g
- CAGL0G09317g
- CAGL0F05621g
- CAGL0J00869g
- CAGL0L03410g
- HST2 (histone deacetylase HST2)
- CAGL0M09559g
- CAGL0D05786g
- CAGL0G09801g
- CAGL0C00473g
- CAGL0L01397g
- RFA1 (replication factor A subunit protein RFA1)
- CAGL0L09625g
- CAGL0L01199g
- CAGL0L12188g
- CAGL0J04246g
- CAGL0H07535g
- GCN5 (histone acetyltransferase GCN5)
- SNF2 (SWI/SNF catalytic subunit SNF2)
- CAGL0J07458g
- TBF1 (Tbf1p)

Further genes annotated to more specific terms (50):
- CAGL0C01485g
- SIN3 (transcriptional regulator SIN3)
- ADA3
- CAGL0J03696g
- CAGL0J04180g
- CAGL0I05258g
- CAGL0B04609g
- CAGL0M02783g
- CAGL0D00814g
- CAGL0B04785g
- CAGL0I01584g
- CAGL0K09746g
- CSE4 (centromeric DNA-binding histone H3-like protein CSE4)
- HOS2 (histone deacetylase HOS2)
- CAGL0D02816g
- CAGL0L12650g
- CAGL0L09823g
- RAD6 (E2 ubiquitin-conjugating protein RAD6)
- HTZ1 (histone H2AZ)
- BRE1 (E3 ubiquitin-protein ligase BRE1)
- CAGL0E01551g
- CAGL0J01507g
- CAGL0F07381g
- IPI1 (Ipi1p)
- CAGL0M03201g
- HHF2 (histone H4)
- PST2
- CAGL0C03047g
- CAGL0K06941g
- CAGL0J10516g
- CAGL0C04411g
- HHF3
- ADA2 (chromatin-binding transcription regulator ADA2)
- CAGL0C03135g
- RPB2 (DNA-directed RNA polymerase II subunit RPB2)
- HHT2 (histone H3)
- CAGL0H00616g
- CAGL0K06325g
- CAGL0F05797g
- HHF1
- CAGL0M09295g
- HHT3
- HHT1 (histone H3)
- CAGL0J06248g
- CAGL0C04389g
- IPI3 (chromatin-binding/pre-rRNA-processing protein IPI3)
- CAGL0L04774g
- YKU70 (ATP-dependent DNA helicase YKU70)
- ANC1
- CAGL0K11440g

Identifier: GO:0000785
Parent terms: is a cellular anatomical structure; part of chromosome
Child terms with annotated genes: histone acetyltransferase complex (10); nucleosome (13); euchromatin (6); heterochromatin (27); nucleolar chromatin (3); HULC complex (2); FACT complex (1); CENP-A containing chromatin (3); Rpd3L-Expanded complex (3); SWI/SNF superfamily-type complex (7); Sin3-type complex (1)
